Organism: Homo sapiens
Source: Harmonizome dataset GO Biological Process Annotations 2025
Set type: biological process
Association: gene-biological process associations from curated gene annotations
Measurement: association by literature curation

Genes (15):
MED12, TRAK1, PKD1, MTM1, ARMC1, DNM1L, TRAK2, CLUH, MSTO1, ATCAY, HAP1, MAPT, MEF2A, LRRK2, EPCIP

Gene set: mitochondrion distribution
Any process that establishes the spatial arrangement of mitochondria between and within cells. (Gene Ontology, GO_0048311)
Link: http://amigo.geneontology.org/amigo/term/GO:0048311
